GO term: positive regulation of locomotion
Species: Mus musculus
Database: Gene Ontology annotations
Description: Any process that activates or increases the frequency, rate or extent of locomotion of a cell or organism.
Identifier: GO:0040017
Synonyms: up regulation of locomotion; up-regulation of locomotion; upregulation of locomotion
Parent terms: is a regulation of locomotion; is a positive regulation of biological process
Regulates: positively regulates locomotion
Child terms with annotated genes: positive regulation of chemotaxis (161); positive regulation of locomotion involved in locomotory behavior (3); positive regulation of cell motility (654)
Aspect: biological process
Further genes annotated only to more specific terms: 669
Evidence codes: IDA direct assay; IEA electronic annotation; ISO sequence orthology

Genes annotated directly (5):
- Popdc1 (popeye domain cAMP effector 1): involved in, IDA PMID:18541910
- Ager (advanced glycosylation end product-specific receptor): involved in, IEA
- Ar (androgen receptor): involved in, ISO
- Ntsr1 (neurotensin receptor 1): involved in, ISO; IEA
- Bmpr2 (bone morphogenetic protein receptor type 2): involved in, IEA
